Organism: Homo sapiens
Source: Probes & Drugs

Targets (4):
- F13A1 (coagulation factor XIII A chain): covalent
- TGM1 (transglutaminase 1): biochemical pActivity 4.85
- TGM2 (transglutaminase 2): biochemical pActivity 4.12
- TGM3 (transglutaminase 3): covalent

Compound: PD139583
